TOPORS (TOP1 binding arginine/serine rich protein, E3 ubiquitin ligase)
Homo sapiens, ChEA3 tissue library, lymphatic

Content: genes co-expressed with the factor in samples of this tissue

Co-expressed genes (300):
G3BP2, BAG5, USP47, SWT1, ARPP19, CRNKL1, ADAM17, WDR44, SMU1, RAB8B, ZNF184, LIN7C, STAG1, DDX20, RANBP2, ZNF134, TRIM23, SHOC2, HSPA13, ST7L, NRAS, DYNC1LI1, LYSMD3, BRAP, WDR36,
PEX12, APPL1, ARL13B, RB1CC1, ZBTB33, ASB7, ATP11B, BLOC1S5, PTPN11, USP25, RBM27, PRXL2C, TRIP11, ATE1, BCL10, INVS, KRR1, FBXO30, PHF3, PPIL4, ELF1, ZFX, PAFAH1B2, AC090094.1, SCRN1,
SMC5, ZBTB10, FEM1C, ACTR8, ATMIN, MRPL30, MAK16, ICE1, TRIM37, PHAX, HBP1, POLR2B, PDE4B, VCPIP1, ARRDC3, RP2, ZDHHC2, ZNF71, OXSR1, MFAP3, VPS35, MIB1, KIF2A, WAPL, RLF,
ETV3, KBTBD4, ZNF329, ABHD17B, CNST, CYP20A1, TTC33, FRS2, TAF2, CHM, KLHL24, UPRT, KPNA1, ENTPD7, ARFGEF1, WDCP, FOXJ3, HECTD1, MARCKSL1P2, FBXO45, NUP98, PRORP, WDR35, NAA30, MID2,
UTP23, MRPL53P1, AP1AR, PIGN, SLC9A6, ZNHIT6, CHML, HSP90AB1, CPSF2, PCNX4, LSM11, B3GLCT, ZZZ3, SNIP1, POLR2M, MED1, ARHGDIG, RSBN1, TP53BP2, ITCH, SLU7, SECISBP2L, KAT6A, KCTD20, EPC2,
PRDX3P1, VEZT, DDX18, LZIC, CCSER2, DBR1, UBXN2A, WDR47, PHF20, DHX40, ZEB1, ZBED6, GPR161, ANKRD17, PIGCP1, RP11-618N24.1, ARID4B, SPRTN, LMBR1, GNAI3, APLF, ZNF398, RNF38, NCK1, PLEKHA8,
BAG4, SENP1, PGM2L1, RP11-849F2.7, SERPINB9, GARRE1, FOXN2, JMY, ZBTB43, STAM2, UBA6, TBC1D23, H2AZP4, USP37, ZNF669, BFAR, GTF2A1, YME1L1, BCLAF1, DDI2, MAPK8, ARL5A, MTR, TSPYL1, MED21,
KIDINS220, TMEM184C, C9orf85, MORC3, TTF1, COPB2, DIMT1, SRFBP1, FIP1L1, KLHL20, SAMD8, NEDD1, PNPLA8, GNA13, CDYL, PIK3CA, ACBD5, ZNF770, MED23, PTBP3, SRBD1, RNMT, RPL35P3, NPM1P26, TAF3,
INTS2, RSF1, IPMK, WDR43, MAPK1IP1L, STAG2, PRDM4, PHIP, KIAA1586, VIRMA, ZNF510, ZFP28, AP3M1, DIAPH2, GPBP1, ATF6, BAZ1A, POLR1F, FRYL, NUP153, SCYL2, PLEKHA8P1, ZBTB34, USP13, USP51,
METTL14, SMC3, HMGXB4, FANCM, ADD3, RP11-45M22.4, PDP1, XPO4, CSRNP2, EIF4B, SMARCA5, TPM3P7, SKIC3, SANBR, BTBD10, POLR2D, THUMPD1, PRPF40A, ATF2, RELL1, SNX25, KTN1, DDX52, FYTTD1, BBX,
ZNF792, SGSM1, SRP72, RBM12, ABCE1, UBTD2, GOLGA5P1, CDKL1, KIAA1143, SLAIN2, KLHL8, TP53BP1, FNDC3A, TMOD3, PHLPP2, ZSWIM1, ZNF407, AGPAT5, ZNF654, MYO5A, TRAF6, WDR48, SLC39A9, GZF1, ZFR,
GOLGA4, USP38, CLCN3, CHD6, SRGAP2D, PSME4, LY9, ENO1P4, CDC73, ZNF281, ZNF41, OLA1, TRIM5, EMSY, CCNT1, SENP2, MTMR2, RPS6KB1, TMEM170A, SRARP, RP11-709A23.2, ABCC13, ZNF436, LRRFIP1, ZNF260
